Organism: Homo sapiens
Source: miEAA, HMDD precursor

microRNAs (1):
- hsa-mir-130b

microRNA set: Cholestasis
